Organism: Homo sapiens
Source: Alliance of Genome Resources disease annotations
Evidence codes: IAGP association of genotype and phenotype

Associated genes (1):
- RRAGD (Ras related GTP binding D): implicated, IAGP

Disease: renal hypomagnesemia 7, with or without dilated cardiomyopathy
A hypomagnesemia characterized by renal salt wasting resulting in hypomagnesemia with secondary effects such as hypokalemia or hypocalcemia that has material basis in heterozygous mutation in the RRAGD gene on chromosome 6q15.
Identifier: DOID:0060972
Synonyms: HOMG7; RRAGD-RELATED CONDITION
Parent terms: is a autosomal dominant disease; is a primary hypomagnesemia; is a renal tubular transport disease
